Compound: PD056777
Species: Homo sapiens
Database: Probes & Drugs

Targets (6):
- GAA (alpha glucosidase): biochemical pActivity 6.55
- GBA1 (glucosylceramidase beta 1): biochemical pActivity 4.1
- GLA (galactosidase alpha): biochemical pActivity 8.82
- LOX (lysyl oxidase): biochemical pActivity 6.0
- MAL12: biochemical pActivity 4.57
- TRES: biochemical pActivity 6.6
